GO term: L-cysteine desulfurase complex
Species: Escherichia coli K-12
Database: Gene Ontology annotations
Description: A protein complex capable of cysteine desulfurase activity decomposing L-cysteine to L-alanine and sulfur. It belongs to a ubiquitous family of pyridoxal 5-phosphate (PLP)-dependent enzymes.
Identifier: GO:1990221
Parent terms: is a sulfurtransferase complex
Child terms with annotated genes: IscS-TusA complex (2); IscS-IscU complex (2)
Aspect: cellular component
Evidence codes: IPI physical interaction

Genes annotated directly (3):
- csdA (cysteine sulfinate desulfinase): part of, IPI PMID:23913692
- thiI (tRNA uridine 4-sulfurtransferase): part of, IPI PMID:10753862
- iscS (cysteine desulfurase IscS): part of, IPI PMID:10753862; IPI PMID:12860127

Further genes annotated to more specific terms (2):
- iscU (scaffold protein for)
- tusA (sulfur transfer protein TusA)
